autosomal dominant isolated macrothrombocytopenia 1
Mus musculus, Alliance of Genome Resources disease annotations

A thrombocytopenia that is characterized by macrothrombocytopenia with normal platelet aggregation and has material basis in autosomal dominant inheritance of mutation in the tubulin beta-1 (TUBB1) gene on chromosome 20q13.3.

Identifier: DOID:0090102
Synonyms: autosomal dominant macrothrombocytopenia TUBB1-related; MACTHC1; TUBB1-RELATED CONDITION
Parent terms: is a autosomal dominant disease; is a Isolated Macrothrombocytopenia
Evidence codes: IEA electronic annotation

Associated genes (8):
- Tubb3 (tubulin, beta 3 class III): implicated via orthology, IEA based on TUB2 (Sce)
- Tubb4a (tubulin, beta 4A class IVA): implicated via orthology, IEA based on TUB2 (Sce)
- Tubb5 (tubulin, beta 5 class I): implicated via orthology, IEA based on TUB2 (Sce)
- Tubb1 (tubulin, beta 1 class VI): implicated via orthology, IEA based on TUB2 (Sce), TUBB1 (Hsa)
- Tubb2b (tubulin, beta 2B class IIB): implicated via orthology, IEA based on TUB2 (Sce)
- Tubb6 (tubulin, beta 6 class V): implicated via orthology, IEA based on TUB2 (Sce)
- Tubb2a (tubulin, beta 2A class IIA): implicated via orthology, IEA based on TUB2 (Sce)
- Tubb4b (tubulin, beta 4B class IVB): implicated via orthology, IEA based on TUB2 (Sce)
